Gene set: PMC5105166-ncomms13331-s11.xlsx-Sheet1-Supplementary Data 10 Overlap Of Upregulated Genes In MEF2D-rearranged Cases With Public ChIPseq RNAseq Data MEF2D
Species: Homo sapiens
Database: Enrichr library Rummagene transcription factors
Study: PMC5105166
Set type: gene sets mined from supplementary tables of open-access papers
Resource: https://rummagene.com/

Genes (1710):
A3GALT2 AACS AADAT AAGAB AASS ABAT ABCA3 ABI2 ACACB ACBD3 ACOT12 ACOT7 ACP6 ACSBG2 ACTA1 ACTR3B ADAM10 ADAM21 ADAM22 ADAM23 ADAM33 ADAMTS1 ADAMTS13 ADAMTS18 ADAMTS6
ADAMTS7 ADAMTSL2 ADARB1 ADAT1 ADAT2 ADCY1 ADCY2 ADCY5 ADCY8 ADCY9 ADD2 ADGRB2 ADGRD1 ADGRG6 ADK ADO ADORA2B ADSL ADSS1 AEBP1 AGBL2 AGBL5 AGL AGMAT AGO3
AHCY AHCYL1 AHI1 AHNAK2 AIFM2 AJM1 AK2 AKAP1 AKAP9 AKR7A2 AKR7A3 AKR7L AKT1 AKT3 ALDH18A1 ALDH4A1 ALDH9A1 ALKBH3 ALKBH8 ALPK3 AMBN AMELX AMELY AMER2 AMOTL1
AMPD2 ANAPC1 ANGPTL7 ANK3 ANKRD13B ANKRD29 ANKRD33B ANKRD35 ANKRD52 ANKRD7 ANO5 ANO8 ANTKMT AOC2 AOC3 AP1AR AP5B1 APBB2 APC2 APIP APLN APP AQP8 ARHGAP10 ARHGAP20
ARHGAP32 ARHGAP44 ARHGAP6 ARHGDIG ARHGEF25 ARHGEF9 ARID3C ARIH2 ARL6 ARL9 ARMC9 ARMH4 ARX ASAP2 ASCL5 ASIC1 ASNS ASPNAT ASS1 ASTN1 ASXL1 ATAD3A ATAD3B ATAD3C ATF5
ATG101 ATG4D ATIC ATMIN ATP10D ATP13A1 ATP13A4 ATP1A3 ATP23 ATP2B2 ATP2B3 ATP4A ATP8B3 ATPAF1 ATRN AURKC AVPR1B AZIN2 B3GALNT2 B3GAT2 B3GNT7 B4GALNT1 B4GALT2 B4GALT7 BACE1
BACH2 BAG2 BAHD1 BAIAP2L2 BAZ1B BBS4 BCAN BCAT1 BCKDHB BCL11B BCL2L11 BCL6 BCL9 BCOR BCR BDH1 BDH2 BEND3 BEND4 BEND6 BEST3 BIK BIVM BLTP2 BLTP3A
BMP8A BMP8B BMS1 BNIPL BOC BPHL BRF1 BRPF1 BRSK1 BSN BTBD1 BTBD3 BTBD6 C2CD2L C2CD3 CACFD1 CACHD1 CACNA1S CACNG3 CAD CADM4 CALHM1 CALU CAMK2D CAMK4
CAMKV CAMSAP3 CAPRIN1 CARD9 CARMIL2 CASKIN1 CAV3 CAVIN4 CBFA2T2 CBLIF CBS CBX6 CCDC134 CCDC136 CCDC14 CCDC27 CCDC38 CCDC6 CCDC69 CCDC74A CCDC74B CCDC78 CCDC80 CCDC85C CCDC86
CCDC87 CCDC89 CCER2 CCM2L CCNO CCT2 CCT8 CD200R1 CD200R1L CD320 CD81 CDC20B CDH15 CDH16 CDH17 CDH4 CDHR2 CDK13 CDK8 CDKN1C CDKN2AIP CDR2L CEACAM19 CECR2 CELF5
CELSR2 CEP104 CEP250 CEP70 CEP85 CERCAM CES3 CFAP119 CFAP20DC CFAP36 CFAP52 CFAP65 CGREF1 CHAC1 CHAF1A CHCHD3 CHCHD7 CHD1L CHD5 CHEK1 CHERP CHMP4B CHMP4BP1 CHPF CHRNA3
CHRNB1 CHRNB4 CHRND CHST5 CHST6 CIB2 CIBAR1 CILP CILP2 CKM CLCN2 CLCN4 CLCNKA CLCNKB CLDN4 CLEC11A CLPTM1L CLUH CLVS1 CLYBL CMSS1 CMYA5 CNIH3 CNKSR1 CNNM1
CNNM2 CNOT12 CNPY2 CNR1 COA7 COBL COL1A1 COL4A1 COL4A2 COL7A1 COL8A2 COQ10A CORIN COXFA4L2 CPED1 CPLANE2 CPLX1 CPNE7 CPSF6 CPXM2 CRABP2 CRACR2B CRB2 CROT CRTAC1
CSF1 CSMD1 CSNK1E CSNK2A1 CSNK2A3 CSPG4 CSPG5 CSPP1 CTCF CTNNA2 CTNNBL1 CTU2 CTXN1 CUX1 CUX2 CYFIP2 CYP1A2 CYP27B1 CYP2C18 CYP2C19 CYP2C9 CYP2D6 CYP2D7 CYP4F11 CYP4F12
CYP4F2 CYP4V2 CYP51A1 CYSRT1 DAAM1 DACT3 DALRD3 DAPK3 DAZ1 DAZ2 DAZ3 DAZ4 DAZL DBI DBN1 DCAF4 DCAF4L1 DCAF4L2 DCHS2 DCLK2 DCLK3 DCT DCTD DDR2 DDX1
DDX19A DDX20 DDX25 DDX41 DDX51 DDX54 DEGS2 DENND5B DEPDC1B DERL3 DESI2 DFFB DGKD DGKH DGKI DHRSX DHX30 DHX32 DHX33 DHX37 DHX57 DIXDC1 DLAT DMBT1 DNAAF1
DNAAF5 DNAAF8 DNAAF9 DNAH11 DNAI4 DNAI7 DNAJC24 DNAJC5G DNMT3B DOK7 DPH2 DPP3 DPP6 DQX1 DRAXIN DRP2 DSTN DTWD2 DTX3 DUOX2 DUOXA1 DVL2 DVL3 DYM DYNC1I1
DYNC2LI1 DYRK3 DZANK1 DZIP3 E2F2 E2F3 EARS2 EDC4 EDIL3 EEF2KMT EFCAB6 EFL1 EFNB3 EFR3B EGR2 EIF2AK4 EIF4EBP2 EIF4ENIF1 EIF4G1 EIF4H EIPR1 ELAC2 ELAVL1 ELAVL3 ELF3
ELOA ELOVL6 EMC1 EML6 ENOPH1 ENTPD8 EOGT EPAS1 EPB41L1 EPB41L3 EPB41L4B EPB41L5 EPHA10 EPHA3 EPHA8 EPRS1 EPS8L2 ERBB4 ERC2 ERCC2 ERCC3 ERGIC1 ERICH4 ERP29 ESAM
ESF1 ESM1 ESR1 ESRRG ESYT1 ESYT2 ESYT3 ETFA EXOG EXT2 EXTL1 EYA1 EYA4 F12 FABP5 FABP5P3 FAH FAHD2A FAHD2B FAIM FAM107B FAM149A FAM167B FAM169A FAM171A2
FAM222A FAM227A FAM229B FAM3C FAM86B1 FAM86B2 FANCD2OS FANK1 FASN FAT1 FBLIM1 FBLN7 FBRSL1 FBXL16 FBXL18 FBXO10 FBXO22 FBXO25 FBXO4 FBXO43 FBXW12 FCHSD1 FDX1 FER1L6 FGD4
FGF11 FGF9 FGFR4 FHOD3 FKBP10 FKBP7 FLNC FLRT1 FMNL2 FMO2 FMO3 FMO4 FMOD FNDC8 FOXE3 FOXF1 FOXF2 FOXI1 FOXRED2 FRMD5 FRMPD1 FSCN3 FSTL1 FTO FUCA2
FZD2 G6PC2 GABRA2 GABRG1 GAL3ST3 GALNT14 GALNT15 GALNT16 GAN GAREM1 GARIN1B GARIN5A GARS1 GATAD1 GCAT GCGR GCSAM GCSH GEMIN4 GFER GFI1 GFOD2 GFPT1 GFRA3 GGA1
GIPR GIT1 GK5 GLDC GLG1 GLRX5 GLT1D1 GLYR1 GM2A GMCL1 GMCL2 GNAT1 GNG3 GNL3 GOLM2 GOT2 GPATCH4 GPD1 GPHRA GPHRB GPI GPLD1 GPR137C GPR153 GPR180
GPR26 GPR52 GPR62 GPR63 GPT2 GRB10 GRB14 GREB1 GRID1 GRIK3 GRIN1 GRIP1 GRK1 GRK4 GRM4 GRSF1 GRXCR2 GSTM4 GTF2IRD1 GTF3C1 GTPBP3 GTSE1 GUCA1A GUCA1ANB-GUCA1A H2AZ2
H2BW1 HACD1 HACD3 HAGHL HAPLN2 HAS3 HCFC1 HCN2 HDAC1 HDAC3 HDAC9 HDGF HDGFL3 HECTD4 HES2 HES3 HGFAC HGS HHIPL1 HHLA1 HIBADH HID1 HIP1 HIRA HMCES
HMGCS2 HNRNPR HOOK2 HOPX HORMAD2 HPCA HPGD HPSE2 HSD17B12 HSP90AA1 HSP90AA4P HSPB6 HSPB7 HSPD1 HTR1D HUNK HYOU1 ICA1L ID4 IDH3B IFITM10 IFNLR1 IFT122 IFT140 IFT172
IFT22 IFT88 IGDCC4 IGFBP7 IGFL2 IGFL3 IGFL4 IGLL1 IGLL5 IGSF3 IGSF8 IKZF2 IKZF4 IL13RA2 IL19 IL20 IL34 ILF3 IMMP2L IMPDH2 INA INHA INHBE INTS10 INTS15
INTS9 IP6K3 IPO5 IQCC IQCH IQGAP3 IRAG2 IRAK1BP1 IRF2BP1 IRF4 IRS1 ISG20L2 ISM2 ITIH1 JAG2 JARID2 JCHAIN JPH3 KATNAL2 KATNB1 KBTBD13 KBTBD4 KBTBD7 KCNC1 KCNC4
KCND3 KCNH8 KCNIP3 KCNJ11 KCNJ14 KCNJ2 KCNJ4 KCNJ6 KCNJ9 KCNMA1 KCNMB3 KCNMB4 KCNN3 KCNQ3 KCNQ5 KCNS3 KDELR2 KDM1A KDM1B KDM5B KHDC1 KHDC1L KHDC3L KHDRBS1 KIAA1958
KIF15 KIF24 KIF4A KIF4B KIF5A KIF7 KLC2 KLHDC9 KLHL11 KLHL13 KLHL25 KLHL27 KLHL31 KLHL33 KLHL35 KLHL42 KLK14 KLKB1 KRABD5 KSR2 KTI12 KTN1 LAMA3 LAMP3 LARP1B
LARS2 LCK LCLAT1 LDLRAD4 LETM1 LGR6 LHX3 LIMA1 LIMK1 LIPC LIPI LMNB1 LMNB2 LONP1 LOXL4 LRP2 LRPPRC LRRC1 LRRC10 LRRC14B LRRC20 LRRC31 LRRC34 LRRC37A LRRC37A2
LRRC37A3 LRRC37B LRRC3B LRRC58 LRRC61 LRRD1 LRRIQ4 LRRN4CL LSM12 LTBP2 LTBP3 LTV1 LYPD1 LZTFL1 LZTS1 MACROD1 MACROH2A2 MAD2L2 MAGI1 MAGI2 MAN2A2 MANEAL MANSC4 MAP1B MAP2
MAP3K1 MAP3K4 MAP3K7CL MAP3K9 MAP6 MAP6D1 MAPK13 MAPK4 MAPKAPK2 MAPKAPK5 MARCHF9 MARK4 MARS1 MARS2 MAST1 MBOAT1 MCCC2 MCFD2 MCM7 MCRIP2 MDH1B MDH2 MDM2 ME2 MED24
MEGF8 MEIOC MEP1B METAP1D METRN METTL21C METTL2A METTL2B MEX3A MEX3C MFGE8 MFSD2A MGAT5B MICAL3 MIER2 MINAR1 MINDY2 MIPEP MIXL1 MLEC MMP11 MOBP MOK MPC1 MPP2
MPV17L MPZL1 MRAP2 MROH8 MROH9 MRPL16 MRPL19 MRPL42 MRPS25 MRPS5 MRTFA MS4A2 MSANTD1 MSH2 MSH4 MSH6 MTCL1 MTCL2 MTFMT MTHFD1L MTHFD2 MTIF2 MTMR2 MTOR MTRF1L
MTSS2 MTX2 MUC20 MUL1 MYADML2 MYBBP1A MYBPC2 MYBPHL MYH10 MYH7B MYL3 MYLK MYLK2 MYLK3 MYO18B MYOG MYOM2 MYORG MYOZ1 MYRFL N4BP3 NAA60 NAB2 NABP2 NANP
NAT10 NAT14 NAXE NBEA NCKAP5 NCMAP NCOR1 NDC1 NDUFAF3 NDUFAF4 NECAB3 NECTIN1 NEK10 NELFA NELFCD NEU3 NEUROD2 NF2 NFATC1 NFATC4 NFS1 NFXL1 NHSL1 NIBAN3 NICN1
NIPA1 NIPA2 NIPAL1 NIPSNAP1 NIPSNAP2 NIT2 NKAIN3 NKPD1 NLE1 NLGN2 NLK NLN NNT NODAL NOL10 NOL4L NOLC1 NOMO1 NOMO2 NOMO3 NOP14 NOTUM NOXA1 NPAS1 NPAS4
NPC1L1 NPHP1 NPHP4 NPHS1 NPM3 NPTXR NPW NR1I2 NR1I3 NR2C1 NR2F6 NR4A1 NRG3 NRG4 NRL NSD1 NSD2 NTN3 NUCB2 NUCKS1 NUDT10 NUDT11 NUDT17 NUDT21 NUDT6
NUMA1 NUP155 NUP210 NUP93 NWD1 NYNRIN OBSL1 ODAD1 ODC1 OLA1 OPN1SW OPN3 ORC6 OSCP1 OSR2 OTUD6B OTUD7A OVGP1 OXCT1 OXCT2 OXSM OXTR P3H4 P4HTM PA2G4
PABPC1L PABPC4 PAICS PANK1 PARD6A PARD6B PARP1 PARP3 PAXIP1 PBK PCBD1 PCBD2 PCBP3 PCBP4 PCCB PCDH9 PCGF6 PCSK4 PCSK9 PCYT1B PDCD11 PDE10A PDE12 PDE1C PDE4A
PDE4C PDE6G PDIA6 PDPN PDRG1 PEBP1 PELI3 PELP1 PEX1 PEX5L PEX6 PFAS PFKM PGA3 PGA4 PGA5 PGBD1 PGBD2 PGM1 PHACTR1 PHC2 PHF14 PHKG2 PHLDB2 PHLPP1
PICK1 PIK3AP1 PIK3R3 PINX1 PIP4K2C PIP5K1B PIP5KL1 PITPNA PITPNM2 PITPNM3 PJVK PKDREJ PKHD1 PKIA PLA2G10 PLA2G15 PLA2G1B PLAGL2 PLCD4 PLCG1 PLCH2 PLCL2 PLD4 PLEKHA7 PLEKHA8
PLEKHA8P1 PLEKHH1 PLP1 PLPP1 PLPP2 PLVAP PLXNB1 PM20D1 PMEPA1 PMS2 PNMA2 PNMA3 PNPT1 PODXL POFUT3 POGK POGLUT1 POLA1 POLD2 POLDIP2 POLM POLR1B POLR2D POLR3B POLR3G
POLRMT POM121 POM121B POM121C POU2AF3 PPA1 PPA2 PPAN PPAN-P2RY11 PPARA PPARGC1A PPFIA3 PPFIA4 PPM1E PPM1G PPM1H PPM1L PPP1CC PPP1R21 PPP2R2D PPP2R3B PPP2R5D PPP5C PRCP PRDM6
PRELID2 PRELID3A PRICKLE2 PRKCZ PRKDC PRKG1 PRKG2 PRKRA PRMT3 PRMT8 PROB1 PROM2 PROSER1 PROX1 PRPF19 PRPH PRR35 PRR7 PRSS55 PRSS56 PSAT1 PSEN2 PSMA8 PSMD14 PSMD2
PSMD3 PTCRA PTGER4 PTGES2 PTH1R PTHLH PTK7 PTN PTPMT1 PTPN2 PTPN21 PTPN7 PTPN9 PTPRB PTPRF PTPRH PTPRK PTPRR PTPRU PTPRZ1 PURG PUS7 PVR PWWP3A PYCR1
PYROXD2 PYY PYY3 QTRT1 R3HDM1 RAB11FIP3 RAB3IP RAB9B RABGAP1L RAD21L1 RAD54L2 RAE1 RALBP1 RANBP1 RANBP10 RAPGEF2 RAPH1 RARRES2 RASAL1 RASGRF1 RASGRP1 RASL12 RBFOX2 RBM15 RBMS2
RCC2 RCOR1 RCOR2 REEP2 REEP6 RELL2 REV1 RFC3 RFC5 RFK RFWD3 RGN RGS22 RGS8 RHBDF1 RHBDL3 RHO RHOBTB1 RHOBTB3 RHPN1 RIC8B RIMKLA RIMOC1 RIMS3 RIN1
RIOK2 RMND5A RNF144B RNF187 RNF208 RNF223 RNF4 RNF40 RNF41 ROPN1 ROPN1B ROR1 RPAP2 RPGRIP1L RRAD RRBP1 RRP15 RRP7A RRP7BP RSRC1 RTKN2 RTL1 RTL6 RTN4RL1 RUNDC1
RUNX1 RWDD4 RXFP3 RXYLT1 SACK1E SALL2 SAMD15 SAMD4A SAMD7 SARM1 SBK1 SCAI SCAP SCIN SCN5A SCO1 SCT SDC1 SDCBP2 SDHA SDR9C7 SELENOS SEMA3A SEMA4C SEMA6C
SEPTIN1 SEPTIN3 SERAC1 SERPINI1 SETD1A SETD6 SETDB1 SFRP5 SGK2 SGSM3 SH3RF2 SH3YL1 SHANK1 SHISA7 SHMT2 SHOX2 SIAE SIGLEC10 SIGLEC11 SIGLEC16 SLAIN1 SLC10A5 SLC16A4 SLC16A8 SLC22A1
SLC23A3 SLC25A10 SLC25A12 SLC25A13 SLC25A15 SLC25A23 SLC25A33 SLC25A35 SLC25A41 SLC26A1 SLC26A9 SLC27A2 SLC28A1 SLC29A2 SLC29A4 SLC2A10 SLC30A2 SLC30A3 SLC35D4 SLC35F2 SLC36A2 SLC36A3 SLC39A14 SLC39A5 SLC41A1
SLC45A2 SLC46A1 SLC47A1 SLC47A2 SLC4A3 SLC4A4 SLC4A7 SLC4A8 SLC4A9 SLC51B SLC67A2 SLC6A13 SLC6A17 SLC6A18 SLC6A5 SLC7A1 SLC7A3 SLC9B2 SLCO5A1 SLIT2 SLX4 SLX9 SMAD5 SMAP1 SMARCA4
SMARCB1 SMARCC1 SMARCC2 SMARCD1 SMIM24 SMIM7 SMO SMOC1 SMS SNAPC4 SNCB SND1 SNED1 SNTA1 SNTB1 SNX24 SNX32 SNX33 SOCS6 SORBS2 SORD SORT1 SOWAHA SOX11 SOX5
SP4 SPA17 SPAG16 SPAG6 SPATA20 SPATA24 SPATA25 SPDEF SPEF1 SPEG SPIB SPINK2 SPINT1 SPIRE1 SPRED2 SPTBN2 SPTBN5 SRGAP3 SRR SRRT SSB SSC5D SSRP1 SSUH2 ST3GAL2
ST6GALNAC4 ST8SIA2 ST8SIA6 STAC STAC3 STIM2 STIP1 STK36 STK39 STKLD1 STON1 STON1-GTF2A1L STOX1 STRBP STX18 STXBP4 SUCNR1 SV2A SYCE1 SYNGAP1 SYNPO2L SYT5 SYTL2 SYVN1 TACC2
TAF1B TAF6 TBC1D1 TBC1D24 TBC1D32 TBC1D8 TBPL2 TBX4 TCERG1L TCF3 TCP10L TEAD4 TEKT2 TEKT3 TENM2 TENM4 TEX11 TEX14 TFDP2 TGFB3 TGFBR2 TGFBR3L THAP3 THBS3 THOC5
THOP1 THRA THSD1 TIFA TIMCC TIMM29 TIMM44 TIPRL TLE6 TLN2 TM6SF1 TM7SF2 TMEM117 TMEM128 TMEM132A TMEM132B TMEM132D TMEM135 TMEM150A TMEM151A TMEM151B TMEM183A TMEM183BP TMEM184B TMEM198
TMEM200C TMEM201 TMEM231 TMEM232 TMEM266 TMEM35A TMEM38A TMEM54 TMEM59L TMEM64 TMEM67 TMEM72 TMEM9 TMEM97 TMPO TMPRSS9 TNFRSF13B TNNC2 TNNI1 TNPO2 TOMM34 TOMM40 TOP1MT TOP3A TP53BP1
TPP2 TPRN TPST1 TPTEP2-CSNK1E TRAF5 TRAF7 TRIM16 TRIM16L TRIM17 TRIM37 TRIM54 TRIM72 TRIT1 TRMT44 TRO TRRAP TSFM TSHR TSLIG3B TSNAXIP1 TSPAN31 TSPAN4 TSR1 TSSK6 TTC19
TTC24 TTC8 TTF2 TTI2 TTL TTLL1 TTPAL TUBA3C TUBA3D TUBB2B TUBB3 TUBB4A TUBE1 TUBGCP4 TUFM TULP4 TVP23B TVP23C TVP23C-CDRT4 TWNK TWSG1 TXLNA TXNDC12 TXNDC16 TXNDC8
TYSND1 TYW1 TYW1B UAP1 UAP1L1 UBA2 UBA5 UBE2G1 UBE2I UBE3D UBN2 UBQLN4 UBXN11 UBXN2B UCN2 UGDH UGT3A1 UGT3A2 UGT8 ULBP1 ULBP2 ULBP3 UNC5B UNC5D UPF1
UPK1A URB2 USB1 USP13 USP39 USP43 USP49 USP7 UTP18 UTP20 UTP4 VAC14 VANGL2 VARS1 VARS2 VASH2 VDAC1 VEGFC VGF VPS13A VPS13B VPS37D VSIG2 VTN VWA8
VWC2 VWCE WAPL WDR19 WDR20 WDR33 WDR35 WDR36 WDR43 WDR59 WDR64 WDR86 WIZ WTIP WWOX XIRP1 XPO5 XPOT XXYLT1 XYLT1 XYLT2 YARS1 YTHDF1 YTHDF2 ZAP70
ZBED3 ZBED4 ZBTB2 ZBTB35 ZBTB39 ZC3H12B ZC3H7B ZC3H8 ZCCHC12 ZCCHC18 ZDHHC14 ZFHX2 ZFP1 ZFP30 ZFP36L1 ZFP64 ZFP82 ZFYVE21 ZFYVE9 ZHX3 ZIK1 ZKSCAN7 ZMYND12 ZNF174 ZNF184
ZNF219 ZNF266 ZNF282 ZNF286A ZNF286B ZNF287 ZNF319 ZNF346 ZNF35 ZNF382 ZNF385C ZNF408 ZNF446 ZNF474 ZNF48 ZNF561 ZNF562 ZNF566 ZNF569 ZNF593 ZNF598 ZNF629 ZNF664 ZNF670 ZNF696
ZNF746 ZNF764 ZNF777 ZNF852 ZNF853 ZNF878 ZNRF3 ZPBP ZRANB3 ZZZ3
